Gene-disease associations from all sources, text mining included, DisGeNET
Organism: Homo sapiens
Each line gives the genes, then the name.

CRYGB -> CATARACT 39, MULTIPLE TYPES
CRYGD -> CATARACT 4, MULTIPLE TYPES
NHS -> CATARACT 40
WFS1 -> CATARACT 41
CRYBA2 -> CATARACT 42
UNC45B -> CATARACT 43
LSS -> CATARACT 44
SIPA1L3 -> CATARACT 45
LEMD2 -> CATARACT 46, JUVENILE-ONSET
SLC16A12 -> CATARACT 47
HSF4, COG4, NACC1 -> CATARACT 5, MULTIPLE TYPES
CRYAA -> CATARACT 9, AUTOSOMAL RECESSIVE
CRYGD -> CATARACT, CONGENITAL, CERULEAN TYPE, 3
CRYGD -> CATARACT, CRYSTALLINE ACULEIFORM
CRYGD, MIP -> CATARACT, NONNUCLEAR POLYMORPHIC CONGENITAL, AUTOSOMAL DOMINANT
EPHA2 -> CATARACT, POSTERIOR POLAR, 1
PITX3 -> CATARACT, POSTERIOR POLAR, 4 (disorder)
PAX6 -> CATARACTS, CONGENITAL, WITH LATE-ONSET CORNEAL DYSTROPHY
IARS2 -> CATARACTS, GROWTH HORMONE DEFICIENCY, SENSORY NEUROPATHY, SENSORINEURAL HEARING LOSS, AND SKELETAL DYSPLASIA
FGFR3 -> CATSHL syndrome
CD40, IFNG, ICOS -> CD40 Ligand Deficiency
CD59, CD55, PIGA, ITGB2, PIGM -> CD59 Deficiency
CD8A -> CD8 Deficiency, Familial
STAMBP -> CDAGS SYNDROME
MYO9B -> CELIAC DISEASE, SUSCEPTIBILITY TO, 4
RYR1 -> CENTRAL CORE DISEASE, AUTOSOMAL RECESSIVE
VLDLR -> CEREBELLAR ATAXIA AND MENTAL RETARDATION WITH QUADRUPEDAL LOCOMOTION 1
TRNS2 -> CEREBELLAR ATAXIA, CATARACT, AND DIABETES MELLITUS
ATCAY -> CEREBELLAR ATAXIA, CAYMAN TYPE
DNMT1, PDYN, NAA50 -> CEREBELLAR ATAXIA, DEAFNESS, AND NARCOLEPSY, AUTOSOMAL DOMINANT
ATP8A2, CA8 -> CEREBELLAR ATAXIA, MENTAL RETARDATION, AND DYSEQUILIBRIUM SYNDROME 4
ELF2, RFC1 -> CEREBELLAR ATAXIA, NEUROPATHY, AND VESTIBULAR AREFLEXIA SYNDROME
CAMTA1 -> CEREBELLAR ATAXIA, NONPROGRESSIVE, WITH MENTAL RETARDATION
KCNMA1 -> CEREBELLAR ATROPHY, DEVELOPMENTAL DELAY, AND SEIZURES
EMC1, EMC1-AS1 -> CEREBELLAR ATROPHY, VISUAL IMPAIRMENT, AND PSYCHOMOTOR RETARDATION
CDR3 -> CEREBELLAR DEGENERATION-RELATED AUTOANTIGEN 3
BRF1 -> CEREBELLOFACIODENTAL SYNDROME
EGFR, PIK3CA, PTEN -> CEREBELLOPARENCHYMAL DISORDER VI
APP -> CEREBRAL AMYLOID ANGIOPATHY, APP-RELATED
APP -> CEREBRAL AMYLOID ANGIOPATHY, APP-RELATED, ARCTIC VARIANT
